Organism: Homo sapiens
Source: Harmonizome dataset DGIdb Drug Targets 2026
Set type: drug
Association: protein-drug associations by data aggregation and curation
Measurement: association by data aggregation

Genes (15):
MYO9B, CACNA2D1, LEP, CACNA1C, CACNB2, SLC25A20, CACNA1D, CACNA1S, CYP3A5, ABCG2, NR3C2, CACNA1F, CFTR, MAPT, GMNN

Gene set: FELODIPINE
The mixed (methyl, ethyl) diester of 4-(2,3-dichlorophenyl)-2,6-dimethyl-1,4-dihydropyridine-3,5-dicarboxylic acid. A calcium-channel blocker, it lowers blood pressure by reducing peripheral vascular resistance through a highly selective action on smooth muscle in arteriolar resistance vessels. It is used in the management of hypertension and angina pectoris. (Chemical Entities of Biological Interest Ontology, CHEBI_585948)
Link: https://dgidb.org/results?searchType=drug&searchTerms=FELODIPINE
